Organism: Homo sapiens
Source: Harmonizome dataset GO Biological Process Annotations 2025
Set type: biological process
Association: gene-biological process associations from curated gene annotations
Measurement: association by literature curation

Genes (14):
- AKR1A1 (aldo-keto reductase family 1 member A1)
- AKR1B1 (aldo-keto reductase family 1 member B)
- AKR1B10 (aldo-keto reductase family 1 member B10)
- AKR1C1 (aldo-keto reductase family 1 member C1)
- AKR1C2 (aldo-keto reductase family 1 member C2)
- AKR1C3 (aldo-keto reductase family 1 member C3)
- AKR1C4 (aldo-keto reductase family 1 member C4)
- AKR7A2 (aldo-keto reductase family 7 member A2)
- CBR4 (carbonyl reductase 4)
- CYP11A1 (cytochrome P450 family 11 subfamily A member 1)
- CYP11B1 (cytochrome P450 family 11 subfamily B member 1)
- CYP11B2 (cytochrome P450 family 11 subfamily B member 2)
- HSD11B2 (hydroxysteroid 11-beta dehydrogenase 2)
- SULT1C4 (sulfotransferase family 1C member 4)

Gene set: tertiary alcohol metabolic process
Link: http://amigo.geneontology.org/amigo/term/GO:1902644
